# graft vs host disease; hematologic neoplasms; neoplasm recurrence, local

Organism: Homo sapiens
Source: Harmonizome dataset GAD Gene-Disease Associations
Set type: disease
Association: gene-disease associations curated from genetic association studies
Measurement: genetic association by data aggregation from genome-wide association and other genetic association studies

disease cluster belonging to disease group cancer (Genetic Association Database)

Genes (20):
IL4, TNF, MPO, IL1B, NOS2, VDR, IFNG, CCR5, FCGR2A, IL4R, IL6, TGFB1, PECAM1, IL2, IL15RA, CD86, IL10, IL1A, MTHFR, MBL2
